Cell type: Endothelial cell, Skeletal muscle
Species: Mus musculus
Database: CellMarker 2.0
Cell Ontology: CL:0000115
Papers: Single-nucleus RNA-seq identifies transcriptional heterogeneity in multinucleated skeletal myofibers. Nature communications 2020 (PMID 33311464) | Single-Cell RNA Sequencing Unveils Unique Transcriptomic Signatures of Organ-Specific Endothelial Cells. Circulation 2020 (PMID 32929989)
Tissue: Skeletal muscle
Condition: normal

Marker genes (2):
- Pecaml: experiment (PMID 32929989)
- Pecam1 (platelet/endothelial cell adhesion molecule 1): experiment (PMID 33311464)
